# scf-dependent proteasomal ubiquitin-dependent protein catabolic process

Organism: Homo sapiens
Source: Harmonizome dataset GO Biological Process Annotations 2015
Set type: biological process

The chemical reactions and pathways resulting in the breakdown of a protein or peptide by hydrolysis of its peptide bonds, initiated by the covalent attachment of ubiquitin, with ubiquitin-protein ligation catalyzed by an SCF (Skp1/Cul1/F-box protein) complex, and mediated by the proteasome. (Gene Ontology, GO_0031146)

Genes (21):
KIF14, SKP1, FBXW9, FBXO31, RBX1, CCNF, FBXO6, FBXO9, FBXL2, FBXW11, FBXO4, FBXL15, FBXO2, FBXL7, FBXW7, BTRC, FBXW5, CUL1, FBXL5, WWTR1, FBXL3

Link: http://amigo.geneontology.org/amigo/term/GO:0031146
